# molecular function regulator

Organism: Homo sapiens
Source: Harmonizome dataset GO Molecular Function Annotations 2015
Set type: molecular function

Genes (1115):
TBC1D12, KNG1, GPD1L, TBC1D30, CDKN2C, PDE6D, RAPGEFL1, CCL8, DENND2D, PPP1R14C, STARD13, KNDC1, SERPINA3, FGD5, PLEKHG7, PPP1R26, GRM2, VAV2, DAOA, NOD1, SPINT1, SERPINB13, GBF1, SCLT1, PPP1R3B,
TBC1D19, SLN, PPP1R12A, BMP2, NAIP, SNTA1, CLPSL1, VEGFA, CCNQ, CCNE2, AGAP4, ITIH4, SERPINB4, CARD16, SERPIND1, WNT1, GAPVD1, AHSG, RGS8, CACNA2D4, PCSK9, WBP11, RECK, PPP1R1B, PTPN3,
ARHGEF5, ARHGEF38, ASAP2, STX1A, NOTCH1, ADAP2, PRKAG1, NCKAP1L, AGAP11, TIMP2, RCAN1, ELP1, ARHGAP17, PPP1R1C, RIC1, PSMD14, DNMBP, PPP1R8, DEPDC5, KLF4, SH3BP1, CD27, NSMAF, HMSD, DAB2IP,
KCNA5, CIB1, ARHGAP24, TSC1, CACNA2D1, LTF, DAXX, DOCK5, ARHGAP1, TBC1D13, SPINK2, IL36RN, FGD1, SERPINB7, HACD3, CARD17P, OAZ2, WFDC10A, UGT1A1, ALOX5AP, GPRC5B, GMFB, CST6, GREM1, RGS13,
CLPSL2, AKAP13, PFN2, WDTC1, SPOCK3, TBXA2R, CDC42EP2, PEBP1, B3GAT3, NET1, RANBP1, PSD3, NRXN2, MED1, TBC1D21, CPAMD8, PPP2R5D, PPP1R37, SPRED2, SH3BP5, CYTH1, SERPINB3, PINLYP, DOCK2, OGT,
PLCE1, ARHGEF11, APOC2, HERC2, WNT3A, ELMOD1, CXCL10, GUCA1A, ZEB2, CAST, FAF2, DDI2, DENND6B, TRIM23, SH3BGRL3, SLIT2, KCNE3, HSP90AA1, PIF1, FRS2, MIA2, ELFN1, PPP1R10, PHACTR2, AGAP7P,
CARD8, MGST2, ARHGEF39, RGS1, PPARGC1B, OPHN1, BCAR3, ITIH3, STARD8, PCOLCE, ARHGAP32, ABCE1, RANGRF, IGBP1, FARP1, WNT3, IGFBP3, GUCA2B, ELP4, IQSEC2, A2M, FGF12, STK11, CAMK2N1, CCL3,
ARHGEF33, YWHAE, DOCK10, SPINK14, USP6NL, ITIH6, RGS12, GRPEL2, CD24, PKP2, NPY, SPINT4, NPY2R, FBXW7, CABP1, PPP1R9B, SHOC2, PREX2, SERPINA9, TAGAP, MMP17, FGD4, CACNA2D3, CLPX, PIK3R3,
PXDN, SPINT2, PDC, PSMD2, GRM3, TNNI3, FAF1, ARHGEF25, PRPSAP2, SH2D3A, RASGRP3, RGS18, BIRC3, DOCK3, SCG5, ARL1, TIAM1, DENND4B, RCVRN, ACAP3, SPINK5, UBXN2A, TBC1D4, IL2, MACROH2A1,
WNT10B, PPP2R5E, CCAR2, KCNS3, ARHGEF16, GPC3, RGS5, PRKCD, STK4, IPO5, FAM13A, GPS1, ADAP1, PRKCE, ARFGAP1, UBXN2B, ANXA1, HPCAL4, LXN, ANXA5, ARHGAP31, CST9L, SIPA1L2, WFIKKN1, MON2,
LRPAP1, FXYD5, ATP7A, IBTK, PPP1R36, NSFL1C, RGP1, VCP, HEXIM1, FGD6, DOCK7, NGEF, CST2, PPP1R27, EVI5, SAE1, PRKRIP1, DOCK11, FGD2, RABEP1, RASA4, PRKAR2B, RABGAP1, NLRC4, TOR1AIP1,
ADRM1, NCOR1, CASP3, SERPINH1, C3, WFDC1, GMFG, RALGDS, LLGL1, NPRL3, CLPS, ARHGEF15, PSD4, DBNL, NRXN1, CCKBR, RANBP10, MED16, GCKR, ARHGAP42, EPS8L2, ARHGAP12, SMAP1, FNIP1, GCLM,
GPLD1, MAL, DPM2, RAPGEF4, ATP1B1, ASAP3, TBC1D9B, ATP2B4, PLEKHG2, TRIB1, TIMP3, SERPING1, CST3, PARK7, PPP1R16B, PI15, ARHGAP21, TBC1D2, CDK5R2, RPGR, SERPINE2, PKIB, NF1, CTSA, ARHGAP11A,
CSTB, WFDC10B, ITSN1, CST8, ABI1, AGAP6, SPINK4, SERPINA12, SKI, RGS9, SYNGAP1, ANP32E, PPP1R14B, CDKN1C, BCL2L13, RACGAP1, DPP6, DBF4, AGAP5, AZIN2, FKBP1B, WNT8A, FETUB, BIRC7, C5,
RIN3, AKT1, NPM1, TBC1D1, TBCD, EPO, ARHGEF18, BCAS3, PPP1R15A, YWHAH, HYAL2, CDK5R1, SERPINA6, ARHGAP9, MMP24, FURIN, GRTP1, DPEP1, RABGAP1L, NHERF1, ANXA3, CHM, SGSM2, MBIP, DNMT3L,
RAP1GDS1, BMP2K, RGS10, HSP90AB1, MT3, CDKN1A, PI16, HSPB1, CFTR, OCRL, ARHGEF9, RGS16, TRAPPC4, GMIP, RGS14, ARHGAP20, SLPI, AGTR2, MARK2, PPP1R17, AGAP1, TBC1D16, IQGAP2, RCAN3, KCNMB4,
KCNE1, BSND, KRIT1, AXIN2, GNAQ, ADRB2, KCNE2, GDI1, JUN, PIK3R1, IQSEC3, PPP2R2B, ALS2CL, RACK1, MMP16, RGS22, VAMP8, ARHGAP25, SSPOP, PLN, APAF1, AGAP9, ARHGAP15, CACNA2D2, WASL,
PAPLN, FXYD4, TBC1D10A, CEP43, ITIH1, SERPINF1, VAV1, SERPINA1, ELMOD2, RANGAP1, RGL3, CAV3, DENND1A, SCGB1A1, ARHGAP29, SERPINB6, PAK2, NHERF4, MMP15, PRKRA, HEXIM2, KCNMB1, HRG, WNT7A, CAMK2D,
PPP1R1A, FKBP1A, SERPINA4, TRIB2, DIS3, SEPTIN2, SOS1, SOS2, CKS2, CNIH3, PDPK1, PI3, GUCA1C, RAPGEF5, DOCK8, RPS27L, ARHGAP19, SRI, AGAP3, PLEKHG3, ARHGEF10L, RGS7, CCL5, CDKN1B, ARPP19,
PARP16, ATP5IF1, RCC1, ESR2, CHN1, EVI5L, PGAM5, DUS2, CAV1, ARFGAP3, CXCL13, ARHGAP36, XIAP, DRD4, KCNE5, GNB2, DENND2A, PRKAR1B, SERPINI2, ALDH1A1, WFDC5, LOC102723859, CSTA, PSME3, KCNK2,
MAP2K1, DENND2B, ARHGEF40, VIL1, SERPINA7, ADRB1, DENND5B, COL28A1, RASGRF2, NEDD4, TBC1D26, PSMF1, GPS2, CDC42SE1, GRPEL1, PPP2R5B, TBC1D15, SIPA1L1, PDE6H, NEDD4L, AXIN1, PTN, APOA1, NOXA1, CHML,
DEPDC1, SERPINA5, BCL10, SOCS1, CAB39, PPP2R2D, TIMP1, RHOH, STX8, ARHGEF12, LOC101060321, KALRN, RPS6KA3, ARHGAP26, SPINK6, WFDC3, GSTP1, DENND1B, KCNMB3, ARHGEF2, GTF3C4, PPP1R2, TFPI2, ARL2, RGCC,
TNFSF14, CASP9, USP14, PINX1, MAP2K2, TBC1D25, NCK1, SPINK13, ECT2L, NOL3, PHACTR4, TNK2, TNFAIP8, PRKAG2, LAMTOR4, ARFGEF2, AKAP9, STK3, ITIH2, WAS, UMODL1, PITRM1, KCNAB3, ARHGAP10, PLEKHG6,
ARFGEF3, APOC3, BCCIP, MAPK8IP1, LAMTOR5, ARHGAP8, RGS20, UCHL5, GCHFR, TRIO, PKIG, TBC1D20, PSD2, BIRC2, PPP2R3A, ATP6V1H, ERBB3, COL4A3, RAP1GAP2, DNAJC1, TRIB3, P2RY12, ANKRD54, TRAPPC1, CASP1,
DENND4C, BIRC6, LRCOL1, RPS6KA1, CXCL1, RAPGEF6, MCF2, RASAL3, RCAN2, CAPN3, PHACTR1, RGS11, PFN1, DENND4A, IQSEC1, MAPK9, SERPINA11, COL6A3, IGF2, FXYD1, RASGEF1B, ARL2BP, DMPK, EIF2B1, APLP2,
RABIF, SRGAP1, ARFGEF1, ARHGAP11B, SERPINB11, PHPT1, ADH7, TBC1D5, CTSC, WNT2, PPP1R11, ARHGEF7, HERC1, PPP1R12B, PLEKHG4, ARHGAP5, SERPINB10, ANGPTL3, GDPGP1, LMTK2, RASA2, ERCC6, KCNIP4, ITGB1BP1, TBC1D22B,
DNAJB1, NCOA2, PPME1, DNAJC24, RTKN, GIT2, EPS8L1, LOC101060376, ANXA4, TIMP4, ATP1B3, CCND1, ANXA2, EGF, PSMD1, CPN2, WFDC2, APP, WFDC13, PIAS3, SH2D3C, MYO9A, RARA, UBA2, SCN3B,
CST9, SIPA1L3, DKK1, CDKN2D, PIK3R2, NOS1, BAZ1B, GDI2, ENSA, PCOLCE2, SPP2, AGAP2, AGRN, LRRC26, APC, EID1, LRRK2, PHACTR3, VAV3, DLG1, RIC8B, FOXL2, HSPB2, ANKLE2, NCF4,
RCBTB2, TP53, GM2A, CRISP1, UGT1A8, ARHGEF3, EGFR, PRDX3, TMBIM6, RAB3A, CYTH2, CPEB2, KCNAB2, ARHGDIB, ARHGAP23, DOCK6, MCUB, NRG3, SERPINB5, SMAP2, SOCS3, FN1, ARHGEF10, SPINK9, RASGRP4,
ANGPTL4, COL7A1, PIK3R6, EBAG9, OAZ3, WNK1, NGF, SH3RF2, BRCC3, GARNL3, RALGAPA1, LAMTOR1, ARAP3, PTPA, TBC1D14, PCSK1N, ARHGAP35, ACAP2, MAPK8, KCNV1, GPSM3, PPP4R1, CST7, SOCS4, TBC1D17,
CARD18, ARHGDIG, PYGO2, AHSA2P, BST2, RASAL1, NRG1, RP2, DNAJB6, CCNE1, TXNIP, RGS17, URI1, SYDE2, OBSCN, SOCS2, CD46, ITPR1, TOM1L1, PPP1R14D, RABEP2, DPP10, PPP2R5C, TMPRSS3, PSME1,
ARHGEF17, RALGAPB, FFAR1, RGL2, SRGAP2, MADD, TSC2, ELP3, ARHGEF19, GIT1, RENBP, PTTG1, GLMN, CTSH, SPOCK1, TAOK3, SFRP2, PPP2R5A, FXYD2, RNH1, SERPINA10, LRP6, KCNAB1, PROS1, IL1RN,
PSMD3, CDKN2A, FNTA, RGL1, TBC1D2B, GPSM2, ARFGAP2, SERPINB12, APOA2, PCNA, GUCA2A, EIF2B2, SCN1B, PSD, RINL, WFDC12, CRIM1, RGS6, DYNLL1, ELFN2, MTMR9, ARHGEF1, WNT11, SERPINI1, PPP1R7,
ARHGDIA, RAPGEF2, PPP2R2A, RASGEF1C, SCN4B, BNIP2, HSPBP1, STX4, PPP4R2, PRKAR2A, SERPINC1, DENND2C, NLRP12, PDGFB, SCN2B, SERPINE1, FGD3, RASA1, PDE6G, APOE, TBC1D8B, RAB3IP, PRPF18, RAPGEF1, UBE2L3,
SNCB, RASA4B, DNAJC10, SGK2, ARHGEF26, SPINT3, ARAP2, PSME4, TEFM, TBC1D24, TAB1, RASGRP2, LEF1, SERPINF2, ARHGAP44, GTF2F1, RALGPS1, TBC1D10C, WNK3, PLCB1, NPRL2, BIRC5, DEPDC1B, PINK1, BEX3,
RALBP1, CYTH4, ERRFI1, DENND1C, OPRPN, PTGIR, RASGEF1A, RIC8A, CRB2, EIF2AK2, TBC1D22A, CAMK2N2, SERPINB9, VPS9D1, RGS4, SLX4, LCN1, RFC1, SOCS6, SERGEF, FBLN1, RAP1GAP, PRPSAP1, CST4, TBC1D10B,
ARHGAP45, PRLR, CSNK2B, PIK3CA, CFLAR, WFDC8, ANOS1, RGN, TOR1AIP2, DBF4B, MAP3K5, PYCARD, EIF2B3, RAB3GAP2, WFIKKN2, PPP2R1A, RAPGEF3, PKIA, PLEKHG5, SPINK1, RGS2, ABR, PSAP, RGL4, AZIN1,
LTC4S, PPP1R35, ITIH5, MYO9B, SOCS7, ITSN2, TBC1D7, DLC1, AVP, ARHGEF37, CDK4, RASAL2, NLRP1, ANGPT4, CYTH3, RAB3IL1, KAT2B, SFN, ARHGEF6, SGSM3, GCGR, KCNMB2, RASGRF1, ARHGAP18, STRADA,
GRM7, UCN, MAT2B, CKS1B, CST5, APOC1, NODAL, PREX1, ANK2, GHRL, CD109, TBC1D3H, APOA5, PRKCB, PLAA, APBA3, NRXN3, DGKI, POT1, RIN1, DENND6A, SH3BP4, RAP1A, RIN2, RUNDC3A,
DCP1B, PRKCZ, DENND5A, PRKAR1A, SPATA13, AMBP, OAZ1, LAMTOR3, ARHGAP6, ARHGAP33, WNT5A, TESC, MYBPC3, SBF1, ECT2, APOH, SLC30A1, TFPI, EIF2B5, PRKG1, STIM2, YWHAG, CSTL1, ARHGAP30, UGT1A7,
ACAP1, CABIN1, TBC1D8, R3HDML, EIF2B4, FXYD7, STX7, ARRB1, KCNIP1, BCL2, BAD, CST11, PIK3R5, CHN2, MCF2L2, CHP1, MOB1B, CCNY, ACTN2, PPP4R4, ARHGAP22, RASGRP1, DOCK1, HTR2B, RGS19,
PRDX5, TIAM2, AGT, SPRED1, ALS2, WNT4, PPP2R2C, SPRY2, KCNIP2, SYDE1, PDCD5, AHSA1, VTI1B, CSN2, SPINK7, PLEKHG4B, RAB3GAP1, CST1, MMP14, DGKZ, DENND3, ARHGAP27, RIMS1, DUSP19, IL18BP,
SPINK8, ABCC9, ELMOD3, FARP2, ASAP1, GUCA1B, ARHGEF28, PCP2, SRGAP3, TFAP2B, RALGPS2, RABGEF1, RGS21, SET, GPSM1, CASP8AP2, CCNH, SOCS5, INCA1, PLEKHG1, THY1, KCNIP3, WNK4, FXYD3, SERPINB1,
SAG, RGS3, RASA3, ARHGAP4, BIRC8, FBXO8, SERPINE3, NOXO1, BCR, SERPINB8, GAS6, SNCA, RALGAPA2, CISH, DOCK9, PPP1R14A, CDK5, AFAP1L2, NKX3-1, FGF13, TBC1D9, ATP1B2, ESR1, DOCK4, SERPINB2,
MALT1, MCF2L, DNAJC3, FAM13B, IPO7, SIPA1, LAMTOR2, PACSIN3, IQGAP1, ANKRD27, CDKN2B, SGK1, ARAP1, KCNS1, SBF2

Link: http://amigo.geneontology.org/amigo/term/GO:0098772
